# cardiac arrest

Organism: Homo sapiens
Source: Harmonizome dataset GWASdb SNP-Phenotype Associations
Set type: phenotype
Association: gene-phenotype associations by manual GWAS curation
Measurement: genetic association by data aggregation from genome-wide association and other genetic association studies

A congestive heart failure characterized by a sudden stop in effective blood circulation due to the failure of the heart to contract effectively or at all. (Human Disease Ontology, DOID_0060319)

Genes (311):
AGXT2 DDAH1 KIAA1755 MYH6 DNAJC21 CD46 CCDC141 SYT10 SLC35F1 SLC12A9 FADS1 BRIX1 RAD1 UFSP1 TTC23L ZNF385B MAML2 CHRM2 NKX2-5 CEP85L BAZ2B SLC25A45 GRIA1 SYDE2 BCL10
ESR1 KCTD1 FNDC3B RFX4 CPNE8 ACYP2 C1orf52 TFPI AP1G2 DEGS2 LOC646626 RBFOX1 FAM149B1 PDE11A ATF1 PLCE1 CHRNB4 ARL5B MARCHF10 LOC650157 C1GALT1 PARP4 COL24A1 CPNE5 SNX29
TANC1 PEBP4 CISD2 ERBB4 HAVCR2 TMEM135 PADI3 SPEF2 CDH4 RNF103-CHMP3 CLSTN2 ACTN4 SUSD1 SLC10A7 CNTN5 ADAM17 ZCCHC24 SIN3A SYCP2L RAP1GAP2 ARHGAP25 GIGYF1 OFCC1 KCNMA1 LNPK
TMEFF2 RSPH6A CLCNKA YWHAQ THSD4 NUCKS1 SLCO3A1 PTPN13 TCF7L2 GALNT13 CACNA2D1 CHL1 RAI14 OSBP2 GPC6 DCP1A LRP1B ZNF536 TMEM26 SERPINI1 MCOLN2 SMAD3 EPC1 PYGB CDH13
IAH1 DAB2IP TMEM132D ASAP2 FABP7 CA10 EFNA5 PTPRT ARRB1 PRKCA PRKG1 MAPK1 ZNF385D ST8SIA2 DOCK4 ITPR2 MAGI1 NGEF CHD6 CMYA5 KIAA1549L PIEZO2 ARID5B CTNNA2 LDLRAD4
SPSB1 ELAVL2 TP73 WDR86 RSAD2 LGALS4 CNPY3 ASS1 CARINH SELENOI LDAH RASGRF1 ARHGEF3 LPAR6 NCEH1 TK1 PTK2 MYH11 MAP2 ANKRD33B MBD5 PLSCR4 ROCK2 ZFPM2 CADPS
CACNA1C PARP12 PART1 C1S CDHR3 VWA3B GALNT17 EBF1 SLC38A8 CSMD1 RALYL TENM4 NFIB HS3ST4 P2RX7 MCPH1 LAMA1 KLHL21 MTPN KCNIP4 NALF1 GABRR1 USP6NL CPQ SEC31B
KLHL1 TCF21 ALK TGFB2 LINGO2 TMEM87B ITGA1 NCOA1 ORC4 MAP3K5 CACNB2 PPP2R2B ITGA9 SERPINB11 HSD17B12 GAD1 CYFIP2 RAB40C EML6 ACTA2 SGCZ ALG9 TCF7L1 NKAIN2 FSTL1
PIGQ STAT3 SSUH2 LAMB1 PPM1H PTPRM TASP1 CDKL1 FAS COL13A1 CDKN1A UBE3C ZBTB16 BLOC1S5-TXNDC5 TMEM232 RNLS ANTXR1 KRT13 ZNF516 TNFRSF10D CLMN AGPAT5 NCALD TRIM67 SEPTIN9
OPCML DLG2 GRM5 VAV3 CD48 TRPM5 FAXC HEG1 TMC3 PIP5K1B IMPA2 SULT2A1 SORBS1 LOC285768 ROR2 RBM20 IDE ATP1A2 NLRP11 MYO16 NRG3 ZEB2 PCNX2 SDHA PCSK5
OCA2 CHRNA5 SPEG SPHKAP ADORA3 LOC100131691 HTRA1 LOC441035 B3GAT1-DT TET3 LYAR SPEN-AS1 NAV2 CRYAB SOAT1 CENPO TAFA2 SCN10A POU6F2 PAK5 FAM47E LAPTM4B RAPGEF3 NACA PRPF3
NCKIPSD FXN DHX33 OR2L13 WT1 WNK2 RAB3GAP1 FSTL5 SNTG1 KCNC2 EPHB1 OR1I1 TLK1 ANK3 PKHD1 CDH8 PRDM16 BUB1B IGFBP7 DARS1 C8orf34 ABAT IRS1 LRFN5 SPTA1
IP6K2 MMS19 HGD FARS2 CHRM3 NMNAT2 ADAMTS18 MSI1 PPP4C NAE1 SLC25A20

Link: http://jjwanglab.org/gwasdb/gwasdb2/gwasdb2/go_trait/HP:0001695
